microRNA set: GO0032418 lysosome localization
Species: Homo sapiens
Database: miEAA, miRWalk GO mature

microRNAs (8):
- hsa-let-7c-5p
- hsa-miR-16-5p
- hsa-miR-181a-5p
- hsa-miR-20a-5p
- hsa-miR-26b-5p
- hsa-miR-335-5p
- hsa-miR-433-3p
- hsa-miR-98-5p
